# Neural crest tumor

Organism: Homo sapiens
Source: DisGeNET, curated associations
Class: Disease or Syndrome

Associated genes (7):
- ALK (ALK receptor tyrosine kinase): score 0.31; ORPHANET; 1 papers
- PHOX2B (paired like homeobox 2B): score 0.31; ORPHANET; 1 papers
- LMO1 (LIM domain only 1): score 0.30; ORPHANET; 1 papers
- MYCN (MYCN proto-oncogene, bHLH transcription factor): score 0.30; ORPHANET; 0 papers
- TOP2A (DNA topoisomerase II alpha): score 0.30; ORPHANET; 2 papers
- HACE1 (HECT domain and ankyrin repeat containing E3 ubiquitin protein ligase 1): score 0.30; ORPHANET; 1 papers
- LIN28B (lin-28 RNA binding posttranscriptional regulator B): score 0.30; ORPHANET; 1 papers

UMLS: C2931189
